Organism: Homo sapiens
Source: Harmonizome dataset GeneRIF Biological Term Annotations
Set type: biological term
Association: gene-biological term associations from literature-supported statements describing functions of genes
Measurement: association by literature curation

Genes (1671):
A4GALT, AAAS, ABCA1, ABCA3, ABCA4, ABCB1, ABCB11, ABCB4, ABCC1, ABCC2, ABCC3, ABCC4, ABCC6, ABCC8, ABCG1, ABCG2, ABHD5, ABL1, ACADM, ACE, ACE2, ACHE, ACP1, ACP3, ACTA2,
ACTG1, ACTG2, ADAMTS1, ADAMTS13, ADARB1, ADCY5, ADCY8, ADD1, ADH1B, ADH1C, ADIPOQ, ADORA2B, ADRB1, ADRB2, ADRB3, AEBP1, AFF1, AFG3L2, AFP, AGL, AGT, AGTR1, AGXT, AHR, AHRR,
AICDA, AIP, AKR1B1, AKR1C3, AKT1, AKT3, ALAS2, ALB, ALCAM, ALDH1A1, ALDH2, ALDH7A1, ALG1, ALG3, ALG9, ALPL, AMH, AMHR2, AMPD1, AMPD2, AMPH, AMY1A, ANGPT1, ANGPT2, ANGPTL3,
ANKK1, ANKRD11, ANTXR1, ANTXR2, ANXA1, ANXA5, ANXA7, AOC3, AP1S2, APC, APLN, APLP1, APLP2, APOA1, APOA5, APOB, APOBEC3G, APOC1, APOC3, APOE, APOL1, APP, AQP1, AQP2, AQP5,
AR, ARF6, ARFRP1, ARG1, ARG2, ARHGDIA, ARID1A, ARL1, ARL6, ARMS2, ARSB, ARV1, ASAP3, ASB2, ASH2L, ASIC3, ASPA, ASPM, ATF4, ATG16L1, ATM, ATOX1, ATP13A2, ATP1A1, ATP1A2,
ATP2A1, ATP2A2, ATP6AP2, ATP6V1B1, ATP7B, ATP8B1, ATR, ATXN1, ATXN2, ATXN7, ATXN8OS, AURKA, AURKB, AVP, AVPR2, AZF1, AZU1, B2M, B3GAT1, BABAM2, BACE1, BAP1, BAX, BCAR1, BCAR4,
BCHE, BCKDHA, BCL2, BCL2L1, BCL2L11, BCL6, BCR, BDNF, BECN1, BEST1, BGLAP, BID, BIK, BIRC2, BIRC3, BIRC5, BMP2, BMP4, BMP7, BMPR2, BNIP3, BOLL, BRAF, BRAP, BRCA1,
BRCA2, BSCL2, BTC, BTD, BTNL2, BUB1B, C1GALT1C1, C1QA, C1QC, C1QTNF5, C3, C4B, C4BPA, C5, C5AR2, C6, C9orf72, CA12, CA2, CACNA1A, CACNA1H, CALCA, CALML5, CAMK2B, CAMK2G,
CAMP, CANX, CAPN1, CAPN2, CAPN5, CAPRIN1, CARMIL1, CARTPT, CASP3, CASP8, CASP9, CASQ2, CASR, CAST, CAT, CAV1, CAV3, CAVIN3, CBL, CBR1, CBS, CCDC6, CCKAR, CCKBR, CCL15,
CCL2, CCL5, CCM2, CCN1, CCN2, CCN4, CCNA2, CCNB1, CCNB2, CCND1, CCND2, CCND3, CCNE1, CCNL1, CCR5, CCR6, CD19, CD1D, CD209, CD244, CD34, CD36, CD38, CD3G, CD40,
CD40LG, CD44, CD47, CD69, CD7, CD80, CD83, CD86, CDC20, CDC25A, CDC42, CDC6, CDC73, CDH1, CDH13, CDH3, CDH4, CDH5, CDK1, CDK2, CDK20, CDK2AP1, CDK4, CDK5, CDK5RAP2,
CDKN1A, CDKN1B, CDKN2A, CDKN2B, CDKN2B-AS1, CDO1, CDT1, CDX2, CEACAM1, CEBPA, CEBPB, CENPE, CFH, CFHR1, CFHR2, CFHR3, CFI, CFL1, CFL2, CFLAR, CFTR, CGA, CGB3, CHD7, CHEK1,
CHEK2, CHFR, CHGA, CHGB, CHIT1, CHRM1, CHRM3, CHRNA5, CHRNA7, CHRNE, CHST11, CHUK, CIDEA, CIP2A, CIZ1, CKB, CKS1B, CLCN2, CLDN14, CLDN2, CLEC7A, CLIC1, CLN9, CLU, CNR1,
COCH, COL18A1, COL1A1, COL1A2, COL3A1, COL4A3, COL4A4, COL4A5, COL6A4P2, COL7A1, COMP, COMT, COQ2, COX4I2, CPB2, CR2, CRABP1, CREB1, CREBBP, CREM, CRISP3, CRP, CRYAA, CRYAB, CRYGD,
CS, CSF1R, CSF2, CSF3, CSF3R, CSH1, CSN2, CSNK2A1, CSTA, CSTF2, CTCF, CTH, CTNNB1, CTNND1, CTSB, CTSC, CTSD, CTTN, CUBN, CUL4B, CX3CR1, CXADR, CXCL10, CXCL12, CXCL6,
CXCL8, CXCR3, CXCR4, CXCR6, CYB5A, CYB5R3, CYBA, CYBB, CYP11A1, CYP11B1, CYP11B2, CYP17A1, CYP19A1, CYP1A1, CYP1B1, CYP21A1P, CYP21A2, CYP24A1, CYP27A1, CYP2A6, CYP2B6, CYP2C19, CYP2C9, CYP2D6, CYP2J2,
CYP3A4, CYP3A5, CYP7B1, DAB1, DACT2, DAO, DAZ1, DAZL, DBT, DDHD2, DDIT3, DDIT4, DDX20, DEFB4A, DHCR24, DHFR, DIAPH3, DICER1, DIO2, DIRAS3, DISC1, DKC1, DKK1, DKK3, DLD,
DLG1, DLK1, DLL1, DMD, DMPK, DNM1L, DNM2, DOC2B, DOK7, DOLK, DPM2, DPP4, DRD2, DRD3, DRD4, DSCAM, DSPP, DTL, DTNB, DTNBP1, DUSP4, DUSP6, DYNLT1, E2F1, ECE1,
EDA, EDAR, EDN1, EDNRA, EEF1A1, EFEMP2, EGF, EGFR, EGR1, EGR2, EIF2AK3, EIF2B5, EIF2S1, EIF4E, EIF5A, EIF6, ELAVL1, ELAVL4, ELP1, ENPP2, ENTPD2, EPCAM, EPHX2, EPM2A, EPO,
ERAP1, ERAP2, ERBB2, ERBB3, ERBB4, ERCC1, ERCC2, ERCC4, ERCC6L2, ERG, ESR1, ESR2, ETS1, ETV1, ETV4, EVI5, EWSR1, EYA1, EYS, EZH2, F10, F11R, F12, F2, F2R,
F2RL1, F2RL2, F2RL3, F3, F5, F7, F8, F9, FABP1, FABP2, FABP4, FADD, FADS1, FADS2, FAH, FANCD2, FANCM, FAR1, FAS, FASLG, FASN, FBH1, FBLN1, FBLN5, FBN1,
FCER1A, FCER2, FCGR2A, FCGR2B, FCGR3A, FERMT3, FGA, FGB, FGF1, FGF2, FGF23, FGF7, FGFR1, FGFR2, FGFR3, FGFR4, FGG, FH, FHIT, FKRP, FLCN, FLG, FLNA, FLOT2, FLT1,
FLT3, FMR1, FN1, FOLH1, FOLR1, FOS, FOSL1, FOXC2, FOXE3, FOXF1, FOXG1, FOXL2, FOXO1, FOXO3, FOXP3, FPR1, FPR2, FRAS1, FRAT1, FRZB, FSHB, FSHR, FTL, FTO, FUS,
FUT3, FXN, FYN, G6PC3, G6PD, GAA, GAB1, GABRA1, GABRB2, GABRG2, GADD45A, GALC, GALE, GALK1, GALNT3, GALR2, GART, GAS6, GAST, GATA2, GATA3, GATA4, GATA6, GBA1, GCG,
GCK, GCLC, GDF15, GDNF, GGT1, GH1, GHR, GHRHR, GHRL, GHSR, GJA1, GJB1, GJB2, GJB6, GLDC, GLI1, GLI3, GLRA1, GLRX, GLUD2, GNAQ, GNAS, GNB3, GNPTAB, GNRHR,
GP1BA, GP9, GPD2, GPIHBP1, GPLD1, GPR143, GPR33, GPR87, GPSM2, GPX1, GRIK2, GRIN2A, GRIN2B, GRIN3A, GRK4, GRN, GSK3B, GSN, GSPT1, GSTA1, GSTM1, GSTP1, GSTT1, GUCA1A, GUCY2D,
GZMB, H1-10, H2AX, H4C16, HADH, HAMP, HAVCR2, HAX1, HBA2, HBB, HBD, HBEGF, HCAR2, HCP5, HCRT, HDAC1, HDAC2, HERPUD1, HES6, HEY2, HFE, HGD, HGF, HHIP, HIC1,
HIF1A, HIPK2, HJV, HLA-A, HLA-B, HLA-C, HLA-DPB1, HLA-DQA1, HLA-DQB1, HLA-DRB1, HLA-DRB5, HLA-G, HMGA2, HMGB1, HMGCR, HMOX1, HNF1A, HNF1B, HNF4A, HNRNPL, HNRNPU, HP, HPRT1, HPSE, HPSE2,
HR, HRAS, HSD11B2, HSD17B12, HSD3B7, HSF1, HSP90AA1, HSP90AA2P, HSP90AB1, HSPA1A, HSPB1, HSPB2, HSPD1, HTATIP2, HTR2A, HTR4, HTT, HYAL1, IAPP, ICAM1, ID2, ID3, ID4, IDH1, IDH2,
IDO1, IFI16, IFIH1, IFNAR1, IFNB1, IFNG, IFNGR1, IFNL3, IFNL4, IGF1, IGF1R, IGF2, IGFALS, IGFBP1, IGFBP3, IGHD, IKBKB, IKBKE, IKBKG, IL10, IL11, IL12A, IL12RB1, IL15, IL17A,
IL17RA, IL17RC, IL18BP, IL1A, IL1B, IL1R2, IL1RN, IL2, IL22, IL23A, IL23R, IL27, IL2RA, IL2RG, IL3, IL36RN, IL4, IL4I1, IL6, IL6ST, IMPG1, INHA, INHBA, INHBB, INS,
INSL3, INSR, IRAK1, IRAK3, IRAK4, IRF3, ITGA2B, ITGA6, ITGAV, ITGB1, ITGB2, ITGB3, ITGB3BP, ITGB4, ITPR1, ITPR3, IVL, JAG1, JAK2, JAK3, JTB, JUN, JUNB, JUND, JUP,
KAT5, KCNA5, KCNE1, KCNE2, KCNH2, KCNIP1, KCNJ11, KCNMA1, KCNN2, KCNQ1, KCNQ2, KCNQ4, KDM1A, KDR, KEAP1, KEL, KIF21A, KIF5A, KIF5B, KIF6, KIR2DL5A, KIR3DL1, KISS1, KIT, KL,
KLF4, KLK12, KLK3, KLRA1P, KLRC1, KLRG1, KLRK1, KMT2A, KRAS, KRT10, KRT13, KRT14, KRT16, KRT18, KRT19, KRT5, KRT6A, KRT9, L2HGDH, LACRT, LALBA, LAMA2, LAMB1, LAMB3, LAMC1,
LAMC2, LAMC3, LAMP3, LAT, LBR, LCAT, LCK, LCN2, LDHB, LDLR, LECT2, LEP, LGALS3, LGALS9, LGI1, LHCGR, LIF, LILRB2, LIN7C, LIPE, LIPH, LIPT1, LMAN1, LMNA, LMNB1,
LMO3, LORICRIN, LPA, LPL, LRIG1, LRP1, LRP6, LRP8, LRRK2, LST1, LTA, LTBR, LTF, LY96, LYPD3, MAOA, MAP2, MAP2K1, MAP2K2, MAP2K4, MAP3K14, MAP3K5, MAPK1, MAPK14, MAPK3,
MAPK8, MAPKAP1, MAPT, MARCKS, MAT1A, MB, MBL2, MBNL1, MBNL2, MC1R, MC3R, MC4R, MCCC2, MCFD2, MCL1, MCM3, MCPH1, MDM2, MDM4, MECOM, MECP2, MEFV, MEG3, MERTK, MET,
MFN2, MFSD8, MGAT4A, MGAT5, MICA, MICAL3, MICB, MIER1, MIF, MIP, MIR101-1, MIR10B, MIR125B1, MIR133A1, MIR143, MIR145, MIR146A, MIR148A, MIR151A, MIR155, MIR15A, MIR17, MIR17HG, MIR191, MIR193A,
MIR200C, MIR21, MIR212, MIR22, MIR27B, MIR301B, MIR34A, MIR449A, MIR483, MIR519B, MIR9-3, MIR99A, MITF, MKI67, MLF1, MLH1, MLLT10, MME, MMP1, MMP14, MMP2, MMP27, MMP3, MMP7, MMP8,
MMP9, MPL, MPO, MPP7, MPPED2, MPZ, MPZL1, MRTFA, MS4A1, MSH2, MT-ATP6, MT-CYB, MT-ND3, MT-ND4, MT1A, MT1G, MTF1, MTHFR, MTM1, MTNR1A, MTNR1B, MTOR, MTR, MTRNR2L1, MTRR,
MUC16, MUC3A, MUC5AC, MUC5B, MUSK, MVK, MVP, MX1, MYB, MYBL2, MYBPC3, MYC, MYCN, MYD88, MYH7, MYH8, MYH9, MYL2, MYLK, MYO7A, MYOC, MYPN, NAB1, NAGS, NAMPT,
NAPRT, NAT2, NBN, NCAM1, NCF1, NCF2, NCOA1, NCOA2, NCOA3, NCOA4, NDRG1, NDRG2, NDUFAF5, NDUFV1-DT, NEDD8, NEFH, NEFL, NEFM, NEIL1, NEIL2, NEU3, NEWENTRY, NF1, NFATC1, NFE2L2,
NFKB1, NFKBIA, NFKBIL1, NFYC, NGB, NGF, NIPA1, NKX2-1, NKX3-1, NOD2, NOG, NOL3, NOS1, NOS2, NOS3, NOTCH1, NOTCH3, NOX1, NOX4, NPC1, NPC1L1, NPM1, NPPA, NPPB, NPR2,
NPS, NPSR1, NPTX2, NPY, NQO1, NQO2, NR1I2, NR3C1, NR3C2, NR4A1, NR5A1, NRAS, NT5E, NTF3, NTRK2, NUCB2, NUTF2, OPA1, OPN1LW, OPRD1, ORAI1, OS9, OTC, OTOF, OXTR,
P2RX1, P2RX7, P2RY1, P2RY2, P3H1, PABPN1, PAH, PANK2, PAPPA, PARK7, PARP1, PAX2, PAX5, PAX6, PAX8, PAX9, PCCA, PCDH17, PCNT, PCSK9, PDCD1, PDCD4, PDE10A, PDE4D, PDGFA,
PDHX, PDK3, PDP1, PEG3, PELI1, PER3, PFKFB3, PGF, PGR, PHB1, PHOX2B, PHYKPL, PIAS4, PICALM, PIEZO1, PIGV, PIK3CA, PIK3CB, PIK3CG, PIK3R1, PIN1, PINK1, PINX1, PKD1, PKD2,
PKMYT1, PKP2, PLA2G6, PLA2G7, PLAT, PLAUR, PLCB3, PLCD1, PLCE1, PLD1, PLD2, PLEKHG4, PLIN1, PLK1, PLK4, PLN, PML, PMP22, PMS2, PNCK, PNOC, PNPLA2, PNPLA3, POGLUT1, POLG,
POMC, PON1, PON2, POU1F1, POU3F4, POU5F1, PPARA, PPARD, PPARG, PPARGC1A, PPP1CA, PPP1CB, PPP1R13B, PPP1R9A, PPP1R9B, PPP2CA, PPP2R1A, PPP2R2B, PPP3CA, PPP5C, PPT1, PRAC1, PRC1, PRDX1, PRDX6,
PRKACB, PRKAG2, PRKAR1A, PRKAR2B, PRKCA, PRKCD, PRKCE, PRKCG, PRKN, PRL, PRLR, PRMT5, PRNP, PROC, PROCR, PRODH, PROM1, PROP1, PROS1, PRPF31, PRSS1, PSEN1, PSEN2, PSIP1, PSMB8,
PTCH1, PTEN, PTGES, PTGS1, PTGS2, PTH, PTH1R, PTHLH, PTK2, PTK2B, PTN, PTP4A3, PTPN11, PTPN22, PTPN6, PTPRC, PTTG1, PTX3, PYCARD, PYGM, QARS, RAB34, RAC1, RAD17, RAD51,
RAD51B, RAD9A, RAET1G, RAF1, RAG1, RAG2, RAN, RANBP2, RARRES1, RASA1, RASGRF1, RASGRF2, RASSF1, RASSF5, RB1, RB1CC1, RBBP8, RBM17, RBMY1A1, RBP3, RBP4, RDH5, RECK, RECQL, RECQL4,
REL, RELA, RELN, REN, RET, REV1, RFX4, RGCC, RGS9BP, RHO, RHOA, RHOH, RICTOR, RLBP1, RLN2, RNASE3, RNASEH2B, RNASEL, RNF128, RNU4ATAC, ROR2, RPA1, RPAP1, RPE65, RPGR,
RPGRIP1, RPLP1, RPLP2, RPS14, RPS3, RPS6KA6, RPS6KB1, RRM1, RRM2B, RRP8, RS1, RUNX1, RUNX1T1, RUNX2, RUNX3, RUVBL1, RYR2, S100B, SACS, SALL1, SAMD9, SARS2, SAT1, SAV1, SCARB1,
SCARB2, SCGB3A2, SCN2A, SCN5A, SCN9A, SCNN1B, SDC1, SDHAF1, SDHB, SDHD, SEC23B, SELENON, SELL, SELP, SELPLG, SENP1, SEPTIN9, SERPINA1, SERPINA12, SERPINA5, SERPINA6, SERPINA7, SERPINB5, SERPINC1, SERPINE1,
SERPING1, SERPINH1, SFRP1, SFRP2, SFRP4, SFRP5, SFTPB, SGCE, SGK3, SGMS1, SGMS2, SH2D1A, SHBG, SHH, SHOX, SIGMAR1, SIM1, SIN3A, SIRPA, SIRT1, SIRT2, SIVA1, SKI, SKP1, SKP2,
SLC11A1, SLC11A2, SLC12A2, SLC12A3, SLC12A6, SLC16A4, SLC19A1, SLC19A2, SLC22A1, SLC22A12, SLC22A3, SLC22A4, SLC22A5, SLC22A8, SLC25A15, SLC25A4, SLC2A1, SLC2A3, SLC2A4, SLC2A5, SLC30A2, SLC30A8, SLC35A1, SLC3A2, SLC40A1,
SLC46A1, SLC47A1, SLC47A2, SLC4A1, SLC4A11, SLC4A4, SLC4A5, SLC5A5, SLC6A14, SLC6A2, SLC6A3, SLC6A4, SLC8A1, SLC9A1, SLPI, SLURP1, SMAD1, SMAD3, SMAD4, SMAD7, SMARCB1, SMC1A, SMG6, SMN1, SMN2,
SMPD1, SNAP25, SNCA, SNRNP200, SOCS1, SOCS3, SOCS7, SOD1, SOD2, SOS1, SOST, SOX10, SOX11, SOX17, SOX2, SOX4, SOX9, SP1, SP110, SP3, SPA17, SPART, SPAST, SPI1, SPINK1,
SPINK5, SPINT4, SPP1, SPTAN1, SQSTM1, SRD5A2, SRD5A3, SREBF1, SREBF2, SRF, SRR, SRSF1, SRSF3, SST, ST14, ST2, ST6GAL1, STAG3, STAT1, STAT2, STAT3, STAT6, STEAP1, STK11, STK39,
STOM, STS, STXBP5, SUCLA2, SUGT1, SULT1E1, SYNE4, SYNJ1, SYT2, TAC3, TACR3, TACSTD2, TAF15, TAP1, TARDBP, TAS2R38, TBC1D24, TBX21, TCAP, TCEA2, TCF3, TCF7L2, TCL1A, TCN1, TEC,
TERC, TERT, TF, TFAP2A, TFEB, TFG, TFPI, TGDS, TGFA, TGFB1, TGFB2, TGFB3, TGFBR1, TGFBR2, TGFBR3, TGM2, TH, THBD, THPO, THRA, THRB, TIA1, TIAM1, TIMM8A, TIMP1,
TIMP2, TIMP3, TK2, TLR2, TLR3, TLR4, TLR7, TLR9, TLX1, TLX3, TMEM43, TMEM70, TMPRSS3, TMPRSS6, TNF, TNFAIP8, TNFRSF10B, TNFRSF10C, TNFRSF11A, TNFRSF11B, TNFRSF13C, TNFRSF1A, TNFRSF1B, TNFRSF8, TNFSF10,
TNFSF11, TNFSF13B, TNFSF14, TOP2A, TOP2B, TOR1A, TP53, TP63, TP73, TPH2, TPI1, TPM1, TPM3, TPMT, TPO, TPSAB1, TPX2, TRA, TRA2B, TRAF3, TRD, TREM2, TRIB3, TRIM21, TRIM24,
TRIM5, TRPM3, TRPM4, TRPM6, TRPM8, TRPV1, TRPV2, TSC1, TSC2, TSHB, TSHR, TTN, TTR, TUBA1A, TWIST1, TWNK, TXN, TYMS, TYR, TYROBP, TYRP1, U2AF1, UBA3, UBE2C, UCHL1,
UCP3, UFD1, UGT1A, UGT1A1, UGT1A6, UGT2B15, ULBP2, UMOD, UNC13D, UNC5D, UNG, USP15, USP2, USP33, UTP14C, VASP, VAV1, VCAM1, VCP, VDR, VEGFA, VEGFB, VHL, VIM, VIP,
VIPAS39, VIPR1, VKORC1, VPS33B, VPS45, VRK1, VRK2, VWF, WAS, WDR1, WDR19, WDR62, WDR72, WEE1, WFDC8, WIF1, WNK4, WNT3A, WNT5A, WNT8B, WRN, WT1, WWOX, WWTR1, XBP1,
XDH, XIAP, XPA, XPO6, XRCC1, XRCC3, XRCC5, XRCC6, XYLT2, YARS1, YWHAG, ZAP70, ZDHHC17, ZEB2, ZFAND5, ZFP36, ZIC2, ZIC3, ZMPSTE24, ZP2, ZPBP

Set: due
